Gene list: A172
Species: Homo sapiens
Database: Harmonizome dataset DepMap CRISPR Gene Dependency
Link: https://depmap.org/portal/cell_line/ACH-000558
Set type: cell line
Association: gene-cell line associations by sensitivity of cell line to gene knockdown
Measurement: relative cell proliferation

Genes (1182):
DYNC2I2 SLCO1B1 CRAT SPATA32 GPR21 KCNK13 TDP1 RNF208 TTC7B MAGI3 ODF2 TTC16 CLDN3 KYAT1 FAT2 HLA-DRB1 PKD2 SURF2 TGFBR2 ARHGAP33 SLC34A3 AOX1 ZNF576 BET1L CCDC138
PUM3 GPR50 ACOT6 LCN12 RAB25 ZFYVE1 DNPEP MSMB SLC27A4 MOB3A CHAD REXO1 PGGHG FSTL1 GCAT GXYLT1 SAPCD2 CDH13 FUT7 COL22A1 CHRDL2 CCNG1 NXPH2 YY1AP1 WDR41
KCTD14 OSBPL11 DBNL FRMD5 CCDC83 PLEKHB1 SUCNR1 SCLT1 MINK1 PSEN1 MAGED2 ENTPD2 SUN2 GNB3 RECQL SAMD14 AADAT GHRH TBC1D13 SCAMP4 EGF ATAD3A ROS1 ZNF784 CFAP91
FCRL6 ARFGEF1 CMC4 LAT2 VDAC3 GALNT14 B4GALT7 PTGDS VWCE PIDD1 WDR89 FAM227B DAPK1 SOAT2 SSTR3 PLAUR ANKRD42 PKN3 DCAF4 ATP8B2 ARAP3 OMG KIF5B ASGR1 RAB9A
BASP1 AGL SRRM5 WFDC6 GPSM1 IGSF23 ANP32A BCKDHA C2CD3 TEX19 SLAMF6 NEURL1 NGB CYP2S1 PCDH18 DEPP1 LDHC NUDT12 COX7A1 PCDHGA1 KLHL20 SAR1A CPN1 LCP2 PLD6
GPATCH11 PLA2R1 TMEM52 LPAR5 ADGRB1 DCLK2 SGSM2 ERICH6B CEACAM8 CEP128 OMP FAM9C ECH1 AGPAT2 THRSP ARAP1 EFCAB12 HEATR4 MSH2 OTC PTPRK NEK8 ANP32B ERGIC2 TTPA
TSACC TRMT2A HOOK3 KIAA0513 DNAL1 SYNRG SEMA3A TNFRSF13B SCAMP5 ASB5 SHROOM1 SERPINA10 SIRT3 CDK5R2 WNT6 RLN2 FCHSD2 CCNI MTMR14 KIAA0825 KLHL18 ZNF544 LCN15 LYPD5 CAMK1
GBGT1 ABTB1 CNIH2 KIF24 PTPN6 TSKU RFX8 ADAD1 DNASE1L3 SIPA1L1 SLC38A10 GLRA1 PTGFRN COL5A2 KCNQ4 TMEM248 PAPLN DCAF5 MKX FGF19 POLN TMEM270 CHRM1 BLVRB LCN8
CCDC183 GRB10 IFITM5 B3GNT6 SORBS2 PTTG2 MYO7A KLHL10 TRMT9B ARPC5L ZNF224 MEF2D ACE2 CIPC EEIG1 KLRF2 THBS3 GPBP1L1 MORF4L1 RAB27B PLCG1 LLGL1 TMEM106C CFAP97D1 SDHAF3
SIPA1 SH3GLB2 ACVRL1 LIX1L UBE2D4 STARD10 PINX1 SLC22A5 ACSF2 VANGL2 HIP1R UCP3 FBXO41 COL1A1 CIC SERTM1 PCDHA8 MYO1A CCDC17 INSYN2B CAPN7 TRIM13 CCL26 ADIG ACBD4
C2CD5 DDX31 XRRA1 DRC3 OSGEPL1 STX11 LAMA4 OCIAD1 ALAS2 TRH AXL SMIM24 PRND ZNF138 GFI1B CERCAM ITGA10 DHRS13 HELB FZD9 ZNF142 TSSK2 TPRA1 ATOX1 PCDHGA2
APLP1 ARHGEF17 ARL8A PNMA8B TPM3 BSND CCL19 SUOX PCSK4 C5orf47 MAP3K10 DDR1 ADH7 KRT71 ANKS6 SUMO1 PSPN SYT11 UBL4A CEBPG MAP1LC3B2 FOXE3 FNDC1 OTULIN EVPLL
TGFB3 TIGD3 HEATR9 AK8 RNF169 HYAL2 TESK2 CD36 ELFN2 VRTN NUDT6 MAZ ALKBH4 SBSN ANKRD29 CLDN4 GDPD5 DRC5 ZFYVE26 SLAMF8 GPC6 RELT KRTAP12-1 LMX1B TMEM63B
BEST1 PKHD1L1 COX4I2 KCNK7 OSBPL7 RAB34 DGKB CALM1 CYP27A1 AHNAK2 EPN3 PSG3 CEP104 ANO1 MKRN3 RHBDD2 ETV3L CASQ1 GNAI3 ADCY10 NPBWR1 CIMAP1A SPTAN1 C9orf152 MFNG
PPP1R13L TTC9B KLHL14 CATSPERQ ARL2BP CFAP161 PLEKHA5 NAALADL1 LHX9 MYCBPAP APC2 KLC3 FBXO17 GLP1R SNTA1 POU4F3 SH3PXD2B CR2 RAB2A BPNT2 SFRP5 ZSCAN29 SLC35D4 RIT1 SLC44A1
GRN ITGB6 ATXN3L GPSM2 DUS3L BGLAP SFTPB CACNA2D3 CALCRL CREBL2 DCAF8 VPS37D ACTN4 FAM89B RNASE6 ZNF337 TRIM59 LRRC58 PTGR2 CPEB3 CCDC9B IL9R SLC67A1 POMT2 UNC119
MIOX TSPAN1 DCAF4L1 TRIM46 STXBP5L TMEM43 RP9 DAPK2 SLC17A3 INPP1 DGKA GORAB FBXW5 LCN10 SLC43A3 VIPAS39 ASL TMEM81 LGALS1 SLC5A12 ENDOG IHH MIDEAS MXRA5 LOC105375355
HEATR5B NOTO PLA1A SLURP2 ACKR5 TBC1D32 PLEKHD1 GSC2 MB21D2 TEKT4 RAI1 CSK FAM131C CD8A MC1R AKNAD1 P2RY1 DNAJB13 BICDL2 LDLRAD4 ACOT13 PPP2R5D CRACDL DCUN1D2 STK26
IL38 CGN VIM PTPN21 PFN3 TMEM121 SNX11 ERCC6L2 RAB20 TOR4A LRIF1 NES DEDD2 LRRC41 SEMA4C PDK2 POC5 FGFR1 CTNNA3 PGM2L1 AAK1 ATG16L2 APOOL RADIL TOP1MT
NSUN5 FGF4 TMEM161A ADCK1 SMOX MAN1B1 SCRT1 NSMAF DPP7 ZNF322 FBN2 DPCD OSBPL10 CLMN RIC8A COL6A6 TXNRD2 PALMD MUC22 GRAMD1A MPLKIP TSSK3 TBL2 SMOC2 PNMA1
NAXD GPR155 TBC1D8 AGPAT4 GSK3A TMEM126B B3GALT4 MELK SACK1E YWHAG CKLF PROKR1 TRIM72 CPED1 LNPK ZNF213 PLK5 ZNF264 MZF1 PRDX4 KRTAP10-5 AEBP2 SLC3A1 MIGA2 GLIS3
PTH2R GATD3 R3HDM2 IPO4 CRLF1 CTTN GUCY2C KRT7 GDI1 DNAJC12 SNX14 MANSC4 USP35 SPINK4 HOXB9 SH3BP1 PGLYRP3 LRFN3 COMT AVIL CERKL NEDD4 SDF2 RDH10 MDM4
LRRC75B NRBP2 PADI3 APOBEC3H TNS2 ZDHHC3 STAT1 CLIP3 PDGFRB DSC1 CELF4 ENTR1 CCDC61 NAXE DUSP23 RAD23A CELA2B MAP6D1 ASB8 GABARAP PAQR6 STK11 ZNF428 BOD1L2 CD48
SOCS3 CRLF3 MAP3K13 PDLIM4 RND2 ZBTB45 CLIC3 PCDH10 MCTP1 AREL1 GNAT2 EXTL3 YIPF3 ATXN2L SLC7A10 TMED4 KCNIP3 HOXA10 PI16 PTPN22 TMEM151B TRIM56 FAM151B AMIGO1 RGS10
PAAF1 BTBD2 LYPD2 TMTC3 ELN SIRT1 C6orf120 TNNI1 KCTD6 SLC25A29 MAP3K11 FCGR2A CFAP45 ATP1A3 LRRK2 UBTD2 HENMT1 TMEM210 NPR1 U2AF1L4 SFN JTB GFRAL ANKRD33 SMAD4
CA8 SRCIN1 ADAM11 ARHGAP27 KMT2B CCDC85C DIABLO SYPL2 FAM168A ITGA7 SCRIB TAX1BP1 STON2 MEPE ZNF628 KCTD4 RNF44 MSL3 CCDC88B KIAA0232 SCGB2A1 FLACC1 DCDC2 GPR108 NR2C1
SLC41A3 PRSS8 GOSR1 IFFO1 FOXRED2 MOGAT2 UROC1 UBXN2B NAB2 GKN2 BEND6 ANKDD1A HOXA9 DCAKD FHIP2A TACSTD2 NUTM2G ZDHHC8 NEK9 ELOVL2 SLC52A2 CDC42EP3 IL17C SLC25A44 DACH2
CEP170B NPC1L1 ZNF77 RGS6 NICN1 GPRC5A MIEF2 SYPL1 RHOC C1QL3 TXLNA CALML6 NUAK2 LMBR1L RHCG ATP5MC2 TMEM39A TUBB2A BSCL2 UBE2L6 GIT1 CCDC170 TMEM53 FAM222B GNA12
DDX19A SPATS1 GTPBP2 CLIC4 INKA2 C2orf42 SLFNL1 RABAC1 R3HDM1 ZNF225 GPR65 SMOC1 AQP1 KDM3A KNCN LRCH3 KLHDC8A AMMECR1L ZNF285 ZDHHC19 RAC2 TOX SHCBP1 DIAPH3 HHIPL1
PCDHGB7 DOCK11 EIF4H CLSTN3 MC5R PSTPIP2 GPR151 HDX GOLM1 CRYGA PIGF CRIM1 IQCF1 ANO9 DUSP22 H4C16 ZNF526 RILP SERPINC1 CD164 TNNI2 SANBR PROB1 TM4SF4 CIMAP1D
GPHA2 TIPE1 RNF123 CCL2 SLF2 LDB1 ZNF726 TIE1 ARHGAP36 MEGF8 OS9 CRHR2 EME1 SERPING1 PI3 SLC2A14 NACAD RMC1 PRKAR1A NPFF MYO19 DNASE1L2 SLC6A9 ZNF865 CCDC87
KCNA2 SETDB2 MYO15A STAT6 ARMC8 RYR1 CDH2 PROCA1 OPN4 TEX38 FOLR1 ZNF177 RCOR2 INAFM1 PRADC1 CDYL SGCA PHC3 TAC4 TMEM132A ANOS1 VWA8 TEKT2 SIL1 COL10A1
XDH APOBEC1 EVI2B FAM114A2 CLDN8 NUFIP2 MAP9 KRTCAP2 UBR1 LRFN4 ARPC5 ACSM2A TRIM28 XYLT2 IGFBP3 S1PR3 NUP188 FLOT2 WNT1 RPH3AL FAM241B CFAP210 TGFBRAP1 EXT1 ADPRS
ARHGAP9 DAG1 TULP4 S100A16 DUSP12 PTGIR CX3CL1 MRAP2 CYP7A1 CCNYL1 VOPP1 TDRKH SPATA46 CCDC137 CHID1 PBK MYL6 ELAPOR1 DGCR6 RBL1 GON4L STX1B GALNT5 METTL27 FBXL17
NR1I3 TAC3 P2RY6 CRYBA1 LOX CRTAC1 LTBP3 OPRL1 SLC29A1 AMN IZUMO4 GPX3 PIGS FRAT2 OTUD7B PCDHGA9 SCARA3 ACRBP GRID2IP GPBP1 HSBP1 IL36A RIT2 ALDH7A1 ARMC10
PIN4 FRS2 BCAP29 LIMK1 LIMD2 EPS8L3 OSBPL5 NEMP1 DOLPP1 JSRP1 TCFL5 SELENBP1 GAB4 GPR179 ZFYVE27 ZBTB39 MZB1 IRAK4 CD163L1 USP16 HOXB1 VEGFA TM9SF4 MGARP SLC26A4
ENG CASTOR2 PCSK7 APOLD1 FADS2 TXNDC2 PTGES2 USP1 VAMP5 EHD1 ABHD18 TAFA3 PRR19 TRIM3 NCCRP1 OSBPL1A ANKRD16 PSMB8 TMEM278 PHYHD1 CNP APCDD1 EXT2 MYL1 SLC43A1
CYTH4 ZFP69 SMPD4 CYFIP1 XKRX ZBTB43 GLRX2 FBXO38 CRACD PLK3 NPDC1 EFNA3 CD4 TRIML1 FANCC SLC6A17 KYNU LGALS13 REST RPL22L1 CHCHD5 AVPI1 TIGD7 ZNF502 SLC12A1
SPDYA MDH2 EML5 CBLC DELE1 NEUROD2 ATL1 GKN1 CAMSAP2 CD300LG FGFRL1 ZNF727 CALHM2 NUDT17 CALHM6 TARBP2 PRR15L PBX1 SCARB1 CD63 PPP1R3C KCNJ9 TM7SF3 RASSF2 DDAH2
SPIDR BRPF1 ZBTB37 PTPRF KRTAP5-5 SCMH1 TRIM50 USP44 NRBF2 ZBTB9 HOXC11 IL11RA HAPLN2 MKRN2OS FAM25A KRT78 HOXD10 LRRC8A PRUNE1 SIGLEC15 ALG10 ZFYVE9 RXYLT1 CXCR2 SUSD5
SLC15A1 TCF25 CCDC106 PEX11B BAZ2A ZSCAN10 CLK3 CLDN6 PKD1L1 CDRT15 SNURF BMP4 POLM TRAF1 CDHR4 ARHGEF10 MYNN PRSS16 CFAP263 MXD1 ATF2 CUBN FAM117A KRTAP1-5 SEMG2
METTL26 DRC7 CLHC1 IL2 PANK4 ABHD17A PM20D1 PEF1 TTLL11 RSAD1 SLC16A8 TMEM68 LYZL6 HLA-B S100A11 MUS81 SEC14L4 TAF15 PPIP5K1 IER5 KRTAP5-3 NDRG4 NIN CNPY3 MUC1
VANGL1 CATSPER1 RPTN AIMP2 JOSD1 SHISA7 STRC EGFL7 FMNL1 SBSPON VWA3B PPM1M FAM174A SH3RF2 USH1G LANCL1 MACROH2A1 IGDCC4 MYLK2 GLT8D1 BAG2 CRISP2 ACTN1 RSBN1L CD160
C12orf57 NR2C2 KIR3DL3 MKKS ESRRB ABHD15 ZNF148 BMPR1B IL36RN CTAG2 LMNA ZMPSTE24 PRKCZ BLTP2 ZNF575 MORC4 TLCD1 WDR38 TYRO3 CMYA5 CCL24 VWA2 SGSM3 TRAPPC13 TMEM267
INHBE RTN1 GLYCTK LMAN2 MMP17 UBAP2L EXTL2 GNB2 MUC5B PAK4 NMS LIN37 TLE4 ASB16 QTMAN ABCA2 ZNF292 SLC39A9 PPP2R5B KPNA4 HPF1 SPRYD3 PLEKHM1 DIAPH1 RAB5C
IGFBP5 CCDC88C TM7SF2 SHPRH ICOSLG PPY ALPK1 TMEM177 LAX1 OSBPL2 WDR11 WDR53 TOPAZ1 ATP13A4 GRIP1 RBM6 C22orf23 PPM1G SCML1 ETV1 MORN1 TMPRSS7 BBS7 HCAR3 DNAJB14
CATSPERB CISD3 CRHBP FKBP10 SLC6A11 FAM178B ADRA2A SLC4A9 BCL7B ERLIN1 PLPBP POM121 FAAH FNDC7 BPIFB1 B3GNT9 VGF GUSB CTSW RTKN2 PPM1D FBLN7 CCDC9 IL32 HOXC5
ZNF91 HSPA2 PNLDC1 FASTKD1 AP4E1 DLL4 SLC5A2
